Organism: Xenopus laevis
Source: Alliance of Genome Resources disease annotations
Evidence codes: IEA electronic annotation

Associated genes (2):
- lrrc7.L (leucine rich repeat containing 7 L homeolog): implicated via orthology, IEA based on LRRC7 (Hsa)
- lrrc7.S (leucine rich repeat containing 7 S homeolog): implicated via orthology, IEA based on LRRC7 (Hsa)

Disease: autosomal dominant intellectual developmental disorder 77
An autosomal dominant intellectual developmental disorder that is characterized by global developmental delay that leads to mild to moderate intellectual disability and that has material basis in heterozygous mutation in the LRRC7 gene on chromosome 1q31.1.
Identifier: DOID:0081469
Synonyms: INTELLECTUAL DEVELOPMENTAL DISORDER, AUTOSOMAL DOMINANT 77
Parent terms: is a autosomal dominant intellectual developmental disorder
